TOPIRAMATE
Homo sapiens, DGIdb

Targets (44):
- SCN5A (sodium voltage-gated channel alpha subunit 5): blocker; ChEMBL
- AQP4 (aquaporin 4): DTC
- GRIK1 (glutamate ionotropic receptor kainate type subunit 1): inhibitor; ChEMBL, PharmGKB, TEND, TTD, TdgClinicalTrial
- SCN4A (sodium voltage-gated channel alpha subunit 4): blocker; ChEMBL
- CA1 (carbonic anhydrase 1): inhibitor; GuideToPharmacology
- NR1I2 (nuclear receptor subfamily 1 group I member 2): PharmGKB
- GRIA4 (glutamate ionotropic receptor AMPA type subunit 4): inhibitor; ChEMBL
- GABRP (gamma-aminobutyric acid type A receptor subunit pi): positive modulator; ChEMBL
- GABRA4 (gamma-aminobutyric acid type A receptor subunit alpha4): positive modulator; ChEMBL
- GABRE (gamma-aminobutyric acid type A receptor subunit epsilon): positive modulator; ChEMBL
- SCN10A (sodium voltage-gated channel alpha subunit 10): blocker; ChEMBL
- GRIK3 (glutamate ionotropic receptor kainate type subunit 3): inhibitor; ChEMBL
- GRIK5 (glutamate ionotropic receptor kainate type subunit 5): inhibitor; ChEMBL
- CA4 (carbonic anhydrase 4): inhibitor; ChEMBL, GuideToPharmacology, TEND, TdgClinicalTrial
- CYP2C19 (cytochrome P450 family 2 subfamily C member 19): PharmGKB
- SCN9A (sodium voltage-gated channel alpha subunit 9): blocker; ChEMBL
- GABRA1 (gamma-aminobutyric acid type A receptor subunit alpha1): positive modulator; ChEMBL, TEND, TdgClinicalTrial
- INSR (insulin receptor): PharmGKB
- GRIK4 (glutamate ionotropic receptor kainate type subunit 4): inhibitor; ChEMBL
- GABRB2 (gamma-aminobutyric acid type A receptor subunit beta2): positive modulator; ChEMBL
- CA12 (carbonic anhydrase 12): PharmGKB
- GABRB3 (gamma-aminobutyric acid type A receptor subunit beta3): positive modulator; ChEMBL
- GRIA3 (glutamate ionotropic receptor AMPA type subunit 3): inhibitor; ChEMBL
- GABRA3 (gamma-aminobutyric acid type A receptor subunit alpha3): positive modulator; ChEMBL
- GABRA5 (gamma-aminobutyric acid type A receptor subunit alpha5): positive modulator; ChEMBL
- GRIK2 (glutamate ionotropic receptor kainate type subunit 2): inhibitor; ChEMBL
- SCN11A (sodium voltage-gated channel alpha subunit 11): blocker; ChEMBL
- GABRD (gamma-aminobutyric acid type A receptor subunit delta): positive modulator; ChEMBL
- GRIA1 (glutamate ionotropic receptor AMPA type subunit 1): inhibitor; ChEMBL
- SCN8A (sodium voltage-gated channel alpha subunit 8): blocker; ChEMBL
- SCN7A (sodium voltage-gated channel alpha subunit 7): blocker; ChEMBL
- GABRB1 (gamma-aminobutyric acid type A receptor subunit beta1): positive modulator; ChEMBL
- GABRA2 (gamma-aminobutyric acid type A receptor subunit alpha2): positive modulator; ChEMBL
- GABRG3 (gamma-aminobutyric acid type A receptor subunit gamma3): positive modulator; ChEMBL
- SCN1A (sodium voltage-gated channel alpha subunit 1): blocker; ChEMBL, TEND, TdgClinicalTrial
- SCN3A (sodium voltage-gated channel alpha subunit 3): blocker; ChEMBL
- GRIA2 (glutamate ionotropic receptor AMPA type subunit 2): inhibitor; ChEMBL
- GABRG1 (gamma-aminobutyric acid type A receptor subunit gamma1): positive modulator; ChEMBL
- CA7 (carbonic anhydrase 7): inhibitor; GuideToPharmacology
- GABRA6 (gamma-aminobutyric acid type A receptor subunit alpha6): positive modulator; ChEMBL
- SCN2A (sodium voltage-gated channel alpha subunit 2): blocker; ChEMBL, PharmGKB
- GABRQ (gamma-aminobutyric acid type A receptor subunit theta): positive modulator; ChEMBL
- GABRG2 (gamma-aminobutyric acid type A receptor subunit gamma2): positive modulator; ChEMBL
- CA2 (carbonic anhydrase 2): inhibitor; ChEMBL, TEND, TdgClinicalTrial
